Organism: Homo sapiens
Source: DisGeNET, all sources
Class: Finding

Score 0.1 to 0.3 (69):
- ANK1 (ankyrin 1)
- BLM (BLM RecQ like helicase)
- CBL (Cbl proto-oncogene)
- COX7B (cytochrome c oxidase subunit 7B)
- DHPS (deoxyhypusine synthase)
- DVL1 (dishevelled segment polarity protein 1)
- DVL3 (dishevelled segment polarity protein 3)
- ELN (elastin)
- FZD2 (frizzled class receptor 2)
- GTF2I (general transcription factor IIi)
- HCCS (holocytochrome c synthase)
- HIC1 (HIC ZBTB transcriptional repressor 1)
- HNRNPK (heterogeneous nuclear ribonucleoprotein K)
- HOXA13 (homeobox A13)
- LETM1 (leucine zipper and EF-hand containing transmembrane protein 1)
- LIFR (LIF receptor subunit alpha)
- LIG4 (DNA ligase 4)
- LIMK1 (LIM domain kinase 1)
- KMT2A (lysine methyltransferase 2A)
- ROR2 (ROR family WNT receptor 2)
- PAFAH1B1 (platelet activating factor acetylhydrolase 1b regulatory subunit 1)
- PEX1 (peroxisomal biogenesis factor 1)
- EXOSC9 (exosome component 9)
- MASP1 (MBL associated serine protease 1)
- RFC2 (replication factor C subunit 2)
- RMRP (RNA component of mitochondrial RNA processing endoribonuclease)
- CCL2 (C-C motif chemokine ligand 2)
- TBXT (T-box transcription factor T)
- CLIP2 (CAP-Gly domain containing linker protein 2)
- NSD2 (nuclear receptor binding SET domain protein 2)
- NELFA (negative elongation factor complex member A)
- WNT5A (Wnt family member 5A)
- YWHAE (tyrosine 3-monooxygenase/tryptophan 5-monooxygenase activation protein epsilon)
- KMT2D (lysine methyltransferase 2D)
- USP9X (ubiquitin specific peptidase 9 X-linked)
- SMC1A (structural maintenance of chromosomes 1A)
- ARID1A (AT-rich interaction domain 1A)
- CDK10 (cyclin dependent kinase 10)
- DCHS1 (dachsous cadherin-related 1)
- BAZ1B (bromodomain adjacent to zinc finger domain 1B)
- TBX4 (T-box transcription factor 4)
- GTF2IRD1 (GTF2I repeat domain containing 1)
- MED12 (mediator complex subunit 12)
- CD96 (CD96 molecule)
- EBP (EBP cholestenol delta-isomerase)
- TBL2 (transducin beta like 2)
- KCNK9 (potassium two pore domain channel subfamily K member 9)
- OTUD6B (OTU deubiquitinase 6B)
- RAB23 (RAB23, member RAS oncogene family)
- TMCO1 (transmembrane and coiled-coil domains 1)
- NDUFB11 (NADH:ubiquinone oxidoreductase subunit B11)
- NSUN2 (NOP2/Sun RNA methyltransferase 2)
- NCAPG2 (non-SMC condensin II complex subunit G2)
- PACS1 (phosphofurin acidic cluster sorting protein 1)
- KIF15 (kinesin family member 15)
- VANGL2 (VANGL planar cell polarity protein 2)
- ARID1B (AT-rich interaction domain 1B)
- NXN (nucleoredoxin)
- FAT4 (FAT atypical cadherin 4)
- UBA5 (ubiquitin like modifier activating enzyme 5)
- FUZ (fuzzy planar cell polarity protein)
- B9D2 (B9 domain containing 2)
- VANGL1 (VANGL planar cell polarity protein 1)
- SHANK3 (SH3 and multiple ankyrin repeat domains 3)
- B3GLCT (beta 3-glucosyltransferase)
- ASXL1 (ASXL transcriptional regulator 1)
- KANSL1 (KAT8 regulatory NSL complex subunit 1)
- UNC80 (unc-80 subunit of NALCN channel complex)
- NPHP3-ACAD11 (NPHP3-ACAD11 readthrough (NMD candidate))

Disease: Sacral dimple
UMLS: C0426848
